mitochondrion (part 5 of 6)
Mus musculus, Gene Ontology annotations

A semiautonomous, self replicating organelle that occurs in varying numbers, shapes, and sizes in the cytoplasm of virtually all eukaryotic cells. It is notably the site of tissue respiration.

Identifier: GO:0005739
Synonyms: mitochondria
Parent terms: is a intracellular membrane-bounded organelle; part of cytoplasm
Child terms with annotated genes: mitochondrial envelope (895); mitochondrial matrix (446); mitochondrial protein-containing complex (185)
Aspect: cellular component
Evidence codes: EXP inferred from experiment; HDA high-throughput direct assay; IBA biological aspect of ancestor; IC inferred by curator; IDA direct assay; IEA electronic annotation; IMP mutant phenotype; ISA sequence alignment; ISO sequence orthology; ISS sequence or structural similarity; NAS non-traceable author statement; TAS traceable author statement

Genes annotated directly, continued:
- Fastkd5: located in, IEA; ISO; ISS PMID:20869947
- Slc25a31: located in, HDA PMID:18614015; IEA; ISO
- Rab7 (RAB7, member RAS oncogene family): located in, ISS; ISO
- Rps6kb1: located in, IDA PMID:11493700; IEA; ISO
- Tmem126a: is active in, IBA | located in, HDA PMID:18614015; ISS; IEA; ISO
- Iqce: located in, HDA PMID:18614015
- Noa1: located in, IDA PMID:18456285; HDA PMID:18614015; IEA; ISO
- Ndufa2: located in, HDA (part of heart) PMID:14651853; HDA (part of liver) PMID:14651853; HDA (part of brain) PMID:14651853; HDA (part of metanephros) PMID:14651853; 2 more
- Isoc2b (isochorismatase domain containing 2b): located in, HDA (part of heart) PMID:14651853; HDA (part of liver) PMID:14651853; HDA (part of brain) PMID:14651853; HDA (part of metanephros) PMID:14651853; 1 more
- Vars2: located in, HDA PMID:18614015; IEA
- Bdh1: located in, HDA (part of heart) PMID:14651853; HDA (part of liver) PMID:14651853; HDA (part of brain) PMID:14651853; HDA (part of metanephros) PMID:14651853; 2 more
- Tk2: is active in, IDA PMID:11023833; IBA; ISO | located in, IDA PMID:10571069; HDA (part of liver) PMID:14651853; HDA (part of brain) PMID:14651853; HDA (part of metanephros) PMID:14651853; 2 more
- Mrpl52: located in, HDA PMID:18614015; ISS; IEA; ISO
- Eci2: is active in, IBA | located in, HDA PMID:18614015; IDA PMID:24344334; IEA; ISO
- Agxt2: is active in, IDA PMID:23023372; IMP PMID:23023372; IBA | located in, HDA PMID:18614015; ISS; IEA; ISO
- Pick1: located in, IDA PMID:12826667
- mt-Tw: located in, TAS PMID:7332926
- Bax: located in, IDA (part of hepatocyte; part of liver) PMID:11369777; IDA PMID:11864976; IDA (part of fibroblast) PMID:12847083; HDA (part of liver) PMID:14651853; 12 more
- Supv3l1: located in, HDA PMID:18614015; IEA; ISO
- Acox3: located in, HDA PMID:18614015
- Ndufs6: is active in, IDA PMID:33323934; IMP PMID:33323934 | located in, HDA PMID:18614015; IDA PMID:22474353; IDA PMID:23320803; IEA
- Acad11: is active in, IBA | located in, HDA PMID:18614015
- Gars1: is active in, IBA | located in, HDA PMID:18614015; IEA; ISO
- mt-Te: located in, TAS PMID:7332926
- Coq8b: located in, HDA PMID:18614015; ISO
- Prkca: located in, IDA PMID:12826667
- Snd1: located in, HDA PMID:18614015
- Mtg1: is active in, IBA | located in, HDA PMID:18614015; IEA; ISO
- Pdss1 (prenyl (solanesyl) diphosphate synthase, subunit 1): is active in, IBA | located in, HDA PMID:18614015; ISS; IEA
- Stard3: located in, IDA PMID:23028046
- Mrpl36: located in, HDA PMID:18614015; ISS; IEA; ISO
- Hsh2d: located in, IDA PMID:15569688; IEA
- Nmnat3: is active in, IBA | located in, IDA PMID:16914673; IEA; ISO
- Hint2: is active in, IBA | located in, HDA (part of heart) PMID:14651853; HDA (part of liver) PMID:14651853; HDA (part of brain) PMID:14651853; HDA (part of metanephros) PMID:14651853; 6 more
- Mtpap: is active in, IBA | located in, HDA PMID:18614015; IEA; ISO
- Gstm1: located in, IDA PMID:12020353; IDA PMID:15100242
- Stard4 (StAR related lipid transfer domain containing 4): located in, TAS PMID:12011453
- Slc25a41: is active in, IBA | located in, HDA PMID:18614015; IDA PMID:18928449; IEA
- Hsd17b8: located in, HDA (part of heart) PMID:14651853; HDA (part of liver) PMID:14651853; HDA (part of brain) PMID:14651853; HDA (part of metanephros) PMID:14651853; 2 more
- Dctn6: located in, NAS PMID:10318868
- Timm8b: located in, HDA (part of heart) PMID:14651853; HDA (part of liver) PMID:14651853; HDA (part of brain) PMID:14651853; HDA (part of metanephros) PMID:14651853; 1 more
- Cars2: is active in, IBA | located in, IDA PMID:29079736; IEA; ISO
- Qrsl1: is active in, IBA | located in, IDA PMID:24579914; IEA; ISO
- Pmaip1: is active in, IBA | located in, IDA PMID:10807576; HDA (part of liver) PMID:14651853; HDA (part of brain) PMID:14651853; HDA (part of metanephros) PMID:14651853; 2 more
- Pnpla8: located in, IDA PMID:17213206
- Gatc: is active in, IBA | located in, HDA PMID:18614015; IDA PMID:24579914; IEA; ISO
- Oxr1: located in, HDA PMID:18614015; IEA; ISO
- Tfb1m: located in, HDA PMID:18614015; ISS; IEA; ISO
- Rab5if: located in, HDA PMID:18614015; IMP PMID:31536960; IEA; ISO
- Cox8b: is active in, IBA | located in, HDA (part of liver) PMID:14651853; HDA (part of brain) PMID:14651853; HDA (part of metanephros) PMID:14651853; HDA PMID:18614015
- Sirt2: located in, IDA PMID:26767982
- mt-Nd3: located in, HDA PMID:18614015
- Pdk1: is active in, IBA | located in, HDA (part of heart) PMID:14651853; HDA (part of liver) PMID:14651853; HDA (part of brain) PMID:14651853; HDA (part of metanephros) PMID:14651853; 1 more
- Abcb8: is active in, IBA | located in, HDA PMID:18614015; IEA; ISO
- Cyb5b (cytochrome b5 type B): located in, HDA PMID:18614015
- Flvcr1: is active in, IBA | located in, ISO; IEA
- Arhgap26: is active in, IEA; ISO
- Tomm70a: located in, HDA (part of heart) PMID:14651853; HDA (part of liver) PMID:14651853; HDA (part of brain) PMID:14651853; HDA (part of metanephros) PMID:14651853; 5 more
- Wwox: located in, IDA PMID:11058590; HDA (part of liver) PMID:14651853; HDA (part of brain) PMID:14651853; HDA (part of metanephros) PMID:14651853; 2 more
- Ass1: located in, IDA PMID:14701727
- Slc25a19: is active in, IBA | located in, HDA (part of liver) PMID:14651853; HDA (part of brain) PMID:14651853; HDA (part of metanephros) PMID:14651853; HDA PMID:18614015; 2 more
- Plaat1: located in, ISS
- Micos13: located in, HDA PMID:18614015; IEA; ISO
- mt-Tl1: located in, TAS PMID:7332926
- Cox4i1: located in, IDA PMID:11940593; HDA (part of heart) PMID:14651853; HDA (part of liver) PMID:14651853; HDA (part of brain) PMID:14651853; 13 more
- Htra2 (HtrA serine peptidase 2): is active in, IBA | located in, IDA PMID:11602612; HDA (part of liver) PMID:14651853; HDA (part of brain) PMID:14651853; HDA (part of metanephros) PMID:14651853; 3 more
- Slc9a6 (solute carrier family 9 (sodium/hydrogen exchanger), member 6): located in, HDA (part of heart) PMID:14651853; HDA (part of liver) PMID:14651853; HDA (part of brain) PMID:14651853; HDA (part of metanephros) PMID:14651853
- Oxnad1: located in, HDA PMID:18614015
- Pars2: is active in, IBA | located in, HDA PMID:18614015
- Hif3a: located in, EXP PMID:21546903; IDA PMID:21546903; IEA
- Mterf4: is active in, IBA | located in, IDA PMID:21531335; IEA; ISO
- Mrpl37: is active in, IBA | located in, HDA PMID:18614015; IEA; ISS; ISO
- Ldhb: is active in, IBA | located in, HDA PMID:18614015
- mt-Nd5: located in, HDA PMID:18614015
- Rexo2: is active in, IBA | located in, HDA (part of heart) PMID:14651853; HDA (part of liver) PMID:14651853; HDA (part of brain) PMID:14651853; HDA (part of metanephros) PMID:14651853; 4 more
- Pla2g15: located in, HDA PMID:18614015
- Idh3b: located in, HDA (part of heart) PMID:14651853; HDA (part of liver) PMID:14651853; HDA (part of brain) PMID:14651853; HDA (part of metanephros) PMID:14651853; 4 more | is active in, IBA
- Tango2 (transport and golgi organization 2): located in, IDA (part of brain) PMID:18775783; ISS; IEA; ISO
- Slc25a10: located in, IDA PMID:10567211; HDA (part of heart) PMID:14651853; HDA (part of liver) PMID:14651853; HDA (part of brain) PMID:14651853; 4 more
- Map2k2: located in, TAS PMID:19565474; IEA
- Uqcr11: located in, HDA (part of heart) PMID:14651853; HDA (part of liver) PMID:14651853; HDA (part of brain) PMID:14651853; HDA (part of metanephros) PMID:14651853; 2 more
- Mmachc: located in, HDA PMID:18614015
- Fastk: located in, HDA PMID:18614015; ISO
- Spryd4: located in, HDA PMID:18614015
- Hsd17b4: located in, HDA (part of heart) PMID:14651853; HDA (part of liver) PMID:14651853; HDA (part of brain) PMID:14651853; HDA (part of metanephros) PMID:14651853; 1 more
- Atp5mj: located in, HDA PMID:18614015; IEA; ISO
- Sqstm1: located in, IDA PMID:32047033
- Abhd11: is active in, IBA | located in, HDA PMID:18614015; IDA PMID:32579589; IEA; ISO
- Spata33: located in, EXP PMID:33087875; IDA PMID:34446558; IEA
- Aldh18a1: is active in, IDA PMID:40355545; IBA | located in, HDA (part of liver) PMID:14651853; HDA (part of brain) PMID:14651853; HDA (part of metanephros) PMID:14651853; HDA PMID:18614015; 2 more
- Pnpt1: is active in, IBA | located in, IDA PMID:16966381; HDA PMID:18614015; IEA; ISO
- Nfs1: is active in, IBA | located in, HDA (part of liver) PMID:14651853; HDA (part of brain) PMID:14651853; HDA (part of metanephros) PMID:14651853; IDA PMID:16787928; 5 more
- Tomm40l: located in, HDA PMID:18614015
- Mrps14: located in, HDA (part of heart) PMID:14651853; HDA (part of liver) PMID:14651853; HDA (part of brain) PMID:14651853; HDA (part of metanephros) PMID:14651853; 4 more
- L2hgdh: is active in, IBA | located in, HDA PMID:18614015; ISS; IEA; ISO; 1 more
- Pdhb: is active in, IEA; ISO | located in, HDA (part of heart) PMID:14651853; HDA (part of liver) PMID:14651853; HDA (part of brain) PMID:14651853; HDA (part of metanephros) PMID:14651853; 3 more
- Mcee: located in, HDA (part of heart) PMID:14651853; HDA (part of liver) PMID:14651853; HDA (part of brain) PMID:14651853; HDA (part of metanephros) PMID:14651853; 2 more
- Glrx2: is active in, IBA | located in, HDA PMID:18614015; ISS; IEA; ISO
- Mthfd2: is active in, IBA | located in, HDA (part of liver) PMID:14651853; HDA (part of brain) PMID:14651853; HDA (part of metanephros) PMID:14651853; HDA PMID:18614015; 2 more
- Comt: located in, HDA PMID:18614015
- Efhd1: located in, HDA PMID:18614015
- Ghitm: located in, HDA PMID:18614015; IEA; ISO
- Mrps17: located in, HDA (part of heart) PMID:14651853; HDA (part of liver) PMID:14651853; HDA (part of brain) PMID:14651853; HDA (part of metanephros) PMID:14651853; 4 more
- As3mt: located in, HDA PMID:18614015
- Rhot1: located in, HDA (part of heart) PMID:14651853; HDA (part of liver) PMID:14651853; HDA (part of brain) PMID:14651853; HDA (part of metanephros) PMID:14651853; 1 more
- Acsl6: located in, HDA (part of heart) PMID:14651853; HDA (part of liver) PMID:14651853; HDA (part of brain) PMID:14651853; HDA (part of metanephros) PMID:14651853
- Park7: is active in, IBA | located in, IDA (part of striatum; part of substantia nigra; part of cerebral cortex) PMID:15944198; IDA PMID:17766438; HDA PMID:18614015; IDA PMID:20969476; 4 more
- Trmt2b: is active in, IEA; ISO | located in, HDA PMID:18614015
- Phb2: is active in, IBA | located in, HDA (part of liver) PMID:14651853; HDA (part of brain) PMID:14651853; HDA (part of metanephros) PMID:14651853; IDA PMID:14651853; 3 more
- Urah: located in, HDA (part of heart) PMID:14651853; HDA (part of liver) PMID:14651853; HDA (part of brain) PMID:14651853; HDA (part of metanephros) PMID:14651853
- Cox17: is active in, IDA PMID:37813994 | located in, HDA PMID:18614015; IEA; ISO
- Ddah1: located in, HDA PMID:18614015
- Prdx5: is active in, IBA | located in, HDA (part of heart) PMID:14651853; HDA (part of liver) PMID:14651853; HDA (part of brain) PMID:14651853; HDA (part of metanephros) PMID:14651853; 4 more
- Akr1b7: is active in, IBA | located in, HDA PMID:18614015; ISO
- Cdkn2a: located in, EXP PMID:16713577; IEA; ISO
- Atpaf1: is active in, IDA PMID:17438143; IBA | located in, HDA PMID:18614015; IEA
- Acsl1: located in, HDA (part of heart) PMID:14651853; HDA (part of liver) PMID:14651853; HDA (part of brain) PMID:14651853; HDA (part of metanephros) PMID:14651853; 2 more
- Hadha: located in, TAS PMID:11390422; HDA (part of heart) PMID:14651853; HDA (part of liver) PMID:14651853; HDA (part of brain) PMID:14651853; 5 more
- Ak4: located in, HDA (part of heart) PMID:14651853; HDA (part of liver) PMID:14651853; HDA (part of brain) PMID:14651853; HDA (part of metanephros) PMID:14651853; 3 more
- Cpt1a: is active in, IBA | located in, HDA (part of heart) PMID:14651853; HDA (part of liver) PMID:14651853; HDA (part of brain) PMID:14651853; HDA (part of metanephros) PMID:14651853; 3 more
- Mff: located in, IDA (part of fibroblast) PMID:20451243; ISO
- Pcca: is active in, IBA | located in, HDA (part of heart) PMID:14651853; HDA (part of liver) PMID:14651853; HDA (part of brain) PMID:14651853; HDA (part of metanephros) PMID:14651853; 3 more
- Dcakd: located in, HDA PMID:18614015
- Sqor: is active in, IBA | located in, HDA (part of heart) PMID:14651853; HDA (part of liver) PMID:14651853; HDA (part of brain) PMID:14651853; HDA (part of metanephros) PMID:14651853; 3 more
- Ddit4: located in, IDA PMID:20176937; IEA
- Lipt2: is active in, IBA; ISO PMID:28757203 | located in, HDA PMID:18614015; ISS; IEA; ISO
- Tatdn3 (TatD DNase domain containing 3): located in, HDA PMID:18614015
- Ndufaf8: is active in, IBA | located in, HDA PMID:18614015; IEA; ISS; ISO
- Ethe1 (ethylmalonic encephalopathy 1): is active in, IBA | located in, HDA (part of heart) PMID:14651853; HDA (part of liver) PMID:14651853; HDA (part of brain) PMID:14651853; HDA (part of metanephros) PMID:14651853; 3 more
- Slc25a20: located in, HDA PMID:18614015; IEA; ISO
- Mapk1: located in, IDA (part of heart) PMID:11884367; TAS PMID:19565474
- Prdx3: is active in, IBA | located in, HDA (part of heart) PMID:14651853; HDA (part of liver) PMID:14651853; HDA (part of brain) PMID:14651853; HDA (part of metanephros) PMID:14651853; 4 more
- Slc25a17: located in, HDA (part of heart) PMID:14651853; HDA (part of liver) PMID:14651853; HDA (part of brain) PMID:14651853; HDA (part of metanephros) PMID:14651853
- Ak2: is active in, IBA | located in, HDA (part of heart) PMID:14651853; HDA (part of liver) PMID:14651853; HDA (part of brain) PMID:14651853; HDA (part of metanephros) PMID:14651853; 1 more
- Abcb1b: located in, HDA PMID:18614015
- Slc25a26 (solute carrier family 25 (mitochondrial carrier, phosphate carrier), member 26): located in, HDA PMID:18614015; IEA; ISO
- Mmab: located in, HDA PMID:18614015; ISS; IEA
- Nnt: located in, HDA (part of heart) PMID:14651853; HDA (part of liver) PMID:14651853; HDA (part of brain) PMID:14651853; HDA (part of metanephros) PMID:14651853; 2 more
- Ears2: is active in, IBA | located in, HDA PMID:18614015; IEA; ISO
- Mrps11: located in, HDA (part of liver) PMID:14651853; HDA (part of brain) PMID:14651853; HDA (part of metanephros) PMID:14651853; HDA PMID:18614015; 3 more
- Dap3: located in, HDA PMID:18614015; ISS; IEA; ISO
- Nipsnap3b: is active in, IBA | located in, HDA (part of heart) PMID:14651853; HDA (part of liver) PMID:14651853; HDA (part of brain) PMID:14651853; HDA (part of metanephros) PMID:14651853; 1 more
- Xpnpep3: is active in, IBA | located in, HDA (part of heart) PMID:14651853; HDA (part of liver) PMID:14651853; HDA (part of brain) PMID:14651853; HDA (part of metanephros) PMID:14651853; 5 more
- Fasn (fatty acid synthase): located in, HDA PMID:18614015
- Uqcrc2: is active in, IBA | located in, IDA PMID:16103131; IDA PMID:16120479; IDA (part of heart) PMID:17376863; HDA PMID:18614015; 2 more
- Slc25a16: is active in, IBA | located in, HDA (part of heart) PMID:14651853; HDA (part of liver) PMID:14651853; HDA (part of brain) PMID:14651853; HDA (part of metanephros) PMID:14651853; 3 more
- Fastkd2: located in, HDA PMID:18614015; IEA; ISO
- Slc25a28: located in, IDA PMID:11773964; HDA (part of liver) PMID:14651853; HDA (part of brain) PMID:14651853; HDA (part of metanephros) PMID:14651853; 2 more
- Acly: located in, HDA PMID:18614015
- mt-Tf: located in, TAS PMID:7332926
- Pdss2: is active in, IBA | located in, HDA PMID:18614015; IEA
- Selenon: is active in, IMP PMID:32661288
- Coq10b: is active in, IBA | located in, HDA PMID:18614015
- Acad9: located in, HDA (part of heart) PMID:14651853; HDA (part of liver) PMID:14651853; HDA (part of brain) PMID:14651853; HDA (part of metanephros) PMID:14651853; 3 more
- mt-Tq (tRNA glutamine, mitochondrial): located in, TAS PMID:7332926
- Abcb10: located in, IDA PMID:15215243; HDA PMID:18614015; IEA; ISO
- Chchd2: is active in, IBA | located in, HDA (part of heart) PMID:14651853; HDA (part of liver) PMID:14651853; HDA (part of brain) PMID:14651853; HDA (part of metanephros) PMID:14651853; 4 more
- Lrp5: located in, HDA (part of heart) PMID:14651853; HDA (part of liver) PMID:14651853; HDA (part of brain) PMID:14651853; HDA (part of metanephros) PMID:14651853
- Osgepl1: is active in, IBA; IEA; ISO | located in, HDA PMID:18614015; IEA; ISO
- Trmt1: is active in, IEA; ISO | located in, ISS; IEA
- Bphl: located in, IDA PMID:14651853; ISS; IEA; ISO
- Nlrp5: is active in, IBA | located in, IDA PMID:14670992; IEA; ISO
- Bcat2: is active in, IBA; ISO | located in, HDA (part of heart) PMID:14651853; HDA (part of liver) PMID:14651853; HDA (part of brain) PMID:14651853; HDA (part of metanephros) PMID:14651853; 4 more
- Tufm: is active in, IBA | located in, HDA (part of heart) PMID:14651853; HDA (part of liver) PMID:14651853; HDA (part of brain) PMID:14651853; HDA (part of metanephros) PMID:14651853; 4 more
- Uxs1: located in, HDA PMID:18614015
- Mtch1: is active in, IBA | located in, HDA PMID:18614015; ISS; IEA; ISO
- Them4 (thioesterase superfamily member 4): is active in, IBA | located in, HDA PMID:18614015; EXP PMID:19421406; IEA; ISO
- 4933405O20Rik: is active in, IBA | located in, HDA PMID:18614015; IEA
- Mrpl4: located in, HDA PMID:18614015; IEA; ISO
- Rars2: is active in, IBA | located in, HDA PMID:18614015
- Pdha2: located in, HDA PMID:18614015; IEA; ISO
- Sirt5: is active in, IMP PMID:26388266; IBA | located in, IDA PMID:17923681; HDA PMID:18614015; IDA PMID:23806337; IDA PMID:26388266; 4 more
- Tmem223 (transmembrane protein 223): is active in, IBA | located in, HDA PMID:18614015; IEA; ISO
- Aifm3: is active in, IBA | located in, HDA PMID:18614015; ISS; IEA; ISO
- Ca5b: is active in, IBA | located in, IDA PMID:10677517; HDA PMID:18614015; IEA; ISO
- Nme2: is active in, IBA | located in, HDA (part of heart) PMID:14651853; HDA (part of liver) PMID:14651853; HDA (part of brain) PMID:14651853; HDA (part of metanephros) PMID:14651853; 1 more
- Nipsnap3a: is active in, IBA | located in, HDA PMID:18614015
- Chchd6 (coiled-coil-helix-coiled-coil-helix domain containing 6): is active in, IBA | located in, IEA; ISS; ISO
- Cisd1: located in, HDA (part of heart) PMID:14651853; HDA (part of liver) PMID:14651853; HDA (part of brain) PMID:14651853; HDA (part of metanephros) PMID:14651853; 5 more
- Mmp3: located in, IDA PMID:20969476
- Rcc1l: located in, HDA PMID:18614015
- Ndufv2: is active in, IDA PMID:26644517 | located in, HDA (part of heart) PMID:14651853; HDA (part of liver) PMID:14651853; HDA (part of brain) PMID:14651853; HDA (part of metanephros) PMID:14651853; 3 more
- Them5: located in, HDA PMID:18614015
- Mtfp1 (mitochondrial fission process 1): is active in, IBA | located in, HDA PMID:18614015; ISA PMID:15155745
- Ern1: located in, IDA PMID:23028046
- Mrpl58: is active in, IBA | located in, HDA PMID:18614015; ISS; IEA; ISO
- Nt5c: located in, HDA PMID:18614015
- Hibch (3-hydroxyisobutyryl-Coenzyme A hydrolase): is active in, IBA | located in, HDA PMID:18614015; IEA; ISO
- Idi1: located in, HDA PMID:18614015
- Tars2: located in, HDA PMID:18614015; IEA
- Mrps18c: located in, HDA PMID:18614015; ISS; IEA; ISO
- Bola3: is active in, IMP PMID:32313871 | located in, ISS; IEA; ISO
- Rfk: is active in, IBA | located in, HDA PMID:18614015
- Spata18: is active in, IEA; ISO | located in, ISS; IEA; ISO
- Pi4k2a: located in, IDA PMID:21998198; IEA
- Polg2: located in, HDA (part of liver) PMID:14651853; HDA (part of brain) PMID:14651853; HDA (part of metanephros) PMID:14651853; HDA PMID:18614015; 3 more
- Nit1: located in, HDA PMID:18614015; IDA PMID:28373563; IEA
- Phykpl (5-phosphohydroxy-L-lysine phospholyase): located in, HDA PMID:18614015; ISS; IEA
- Mrpl39: is active in, IBA | located in, HDA (part of liver) PMID:14651853; HDA (part of brain) PMID:14651853; HDA (part of metanephros) PMID:14651853; HDA PMID:18614015; 2 more
- Grn: located in, HDA (part of heart) PMID:14651853; HDA (part of liver) PMID:14651853; HDA (part of brain) PMID:14651853; HDA (part of metanephros) PMID:14651853
- Stxbp1: located in, HDA (part of heart) PMID:14651853; HDA (part of liver) PMID:14651853; HDA (part of brain) PMID:14651853; HDA (part of metanephros) PMID:14651853
- Hspa2: located in, HDA (part of heart) PMID:14651853; HDA (part of liver) PMID:14651853; HDA (part of brain) PMID:14651853; HDA (part of metanephros) PMID:14651853
- Ndufa9: is active in, IDA PMID:26644517; IBA | located in, HDA (part of heart) PMID:14651853; HDA (part of liver) PMID:14651853; HDA (part of brain) PMID:14651853; HDA (part of metanephros) PMID:14651853; 1 more
- mt-Tg: located in, TAS PMID:7332926
- Trnt1: is active in, IBA; ISO | located in, HDA PMID:18614015; ISS; IEA; ISO; 1 more
- Ppp3ca: located in, IDA (part of brain) PMID:12617961
- Agxt: located in, TAS PMID:7813517
- Ptgr2: located in, HDA PMID:18614015
- Gm2a: located in, HDA (part of heart) PMID:14651853; HDA (part of liver) PMID:14651853; HDA (part of brain) PMID:14651853; HDA (part of metanephros) PMID:14651853
- Sfxn4: located in, HDA (part of liver) PMID:14651853; HDA (part of brain) PMID:14651853; HDA (part of metanephros) PMID:14651853; HDA PMID:18614015; 3 more
- Bcl2l1: located in, IDA PMID:12931191; HDA (part of liver) PMID:14651853; HDA (part of brain) PMID:14651853; HDA (part of metanephros) PMID:14651853; 4 more
- Cry2: located in, IDA PMID:9801304
- Afg3l1: located in, IDA PMID:11549317; HDA (part of heart) PMID:14651853; HDA (part of liver) PMID:14651853; HDA (part of brain) PMID:14651853; 2 more
- Slc25a23: is active in, IBA | located in, IDA PMID:15054102; HDA PMID:18614015; IDA (part of liver) PMID:23344948; IEA; 1 more
- Slc25a45: is active in, IMP PMID:41075780; IBA | located in, HDA PMID:18614015; IEA
- Nudt9 (nudix hydrolase 9): is active in, IBA; IEA; ISO | located in, TAS PMID:11825615; HDA (part of liver) PMID:14651853; HDA (part of brain) PMID:14651853; HDA (part of metanephros) PMID:14651853; 3 more
- Ddah2: is active in, IBA | located in, EXP PMID:33850055; IEA; ISO
- Abcd3: located in, HDA (part of heart) PMID:14651853; HDA (part of liver) PMID:14651853; HDA (part of brain) PMID:14651853; HDA (part of metanephros) PMID:14651853; 3 more
- Timm21: located in, HDA PMID:18614015
- Hsdl2: is active in, IBA | located in, HDA (part of heart) PMID:14651853; HDA (part of liver) PMID:14651853; HDA (part of brain) PMID:14651853; HDA (part of metanephros) PMID:14651853; 4 more
- mt-Tk (tRNA lysine, mitochondrial): located in, TAS PMID:7332926
- Mars2: is active in, IBA | located in, HDA PMID:18614015; IEA
- Eln (elastin): located in, HDA PMID:18614015
- Fbxo7 (F-box protein 7): located in, IDA (part of primary neuron (sensu Teleostei)) PMID:26310625; ISS; IEA; ISO
- Dact2: located in, HDA PMID:18614015
- Atp5mc1: located in, HDA (part of liver) PMID:14651853; HDA (part of brain) PMID:14651853; HDA (part of metanephros) PMID:14651853; HDA PMID:18614015; 1 more
- Spg7 (SPG7, paraplegin matrix AAA peptidase subunit): located in, HDA (part of liver) PMID:14651853; HDA (part of brain) PMID:14651853; HDA (part of metanephros) PMID:14651853; IDA PMID:14722615; 2 more
- Dnm1l: is active in, IBA | located in, IMP PMID:23283981; IDA PMID:24515348; IDA PMID:26219591; IDA PMID:28063983; 4 more
- Mrps2: located in, HDA (part of heart) PMID:14651853; HDA (part of liver) PMID:14651853; HDA (part of brain) PMID:14651853; HDA (part of metanephros) PMID:14651853; 4 more
- Mto1: is active in, IBA | located in, IDA PMID:14522080; HDA PMID:18614015; IEA; ISO PMID:12011058
- Dlst: is active in, IBA | located in, HDA PMID:18614015; ISO; IEA
- Mat2b: located in, HDA PMID:18614015
- Sfxn2: located in, HDA (part of liver) PMID:14651853; HDA (part of brain) PMID:14651853; HDA (part of metanephros) PMID:14651853; HDA PMID:18614015; 3 more
- Mettl15: is active in, IEA; ISO
- Ssbp1: located in, IDA PMID:16860483; HDA PMID:18614015; EXP PMID:31298765; IEA; 1 more
- Pecr: located in, HDA (part of heart) PMID:14651853; HDA (part of liver) PMID:14651853; HDA (part of brain) PMID:14651853; HDA (part of metanephros) PMID:14651853; 1 more
- Slc25a32: is active in, IBA | located in, HDA PMID:18614015; IDA PMID:29666258; IEA; ISO
- Mrpl46 (mitochondrial ribosomal protein L46): located in, HDA PMID:18614015; ISS; IEA; ISO
- Ptpmt1: is active in, IBA; IEA; ISO | located in, HDA PMID:18614015; ISO
- Mrpl34: located in, HDA (part of heart) PMID:14651853; HDA (part of liver) PMID:14651853; HDA (part of brain) PMID:14651853; HDA (part of metanephros) PMID:14651853; 4 more
- Ccdc90b: is active in, IBA | located in, HDA PMID:18614015; IEA; ISO
- Sirt4: located in, IDA PMID:16959573; IDA PMID:17923681; IDA PMID:26767982; ISS; 2 more
- Bckdk: is active in, IBA | located in, HDA (part of heart) PMID:14651853; HDA (part of liver) PMID:14651853; HDA (part of brain) PMID:14651853; HDA (part of metanephros) PMID:14651853; 4 more
- Phb1: is active in, IBA | located in, IDA (part of heart) PMID:11884367; HDA (part of heart) PMID:14651853; HDA (part of liver) PMID:14651853; HDA (part of brain) PMID:14651853; 7 more
- Rhoa: located in, HDA PMID:18614015
- Uqcc6: is active in, IBA | located in, IDA PMID:32161263
- Mrm3: located in, HDA PMID:18614015; EXP PMID:24036117; IEA; ISO
- Afg1l: is active in, IBA | located in, HDA PMID:18614015; IEA; ISO
- Ndufc1: located in, HDA (part of liver) PMID:14651853; HDA (part of brain) PMID:14651853; HDA (part of metanephros) PMID:14651853; HDA PMID:18614015; 2 more
- Chchd7: is active in, IBA | located in, HDA PMID:18614015
- Slc25a4: located in, HDA PMID:18614015; IEA; ISO
- mt-Co2: located in, HDA PMID:18614015; IDA PMID:19837698; IDA PMID:28376083; ISO; 1 more
- Hsd17b10: is active in, IBA | located in, HDA (part of heart) PMID:14651853; HDA (part of liver) PMID:14651853; HDA (part of brain) PMID:14651853; HDA (part of metanephros) PMID:14651853; 6 more
- Gsr: is active in, IBA | located in, HDA (part of liver) PMID:14651853; HDA (part of brain) PMID:14651853; HDA (part of metanephros) PMID:14651853; HDA PMID:18614015; 2 more
- Lipt1: is active in, IDA PMID:23077570; IBA | located in, HDA PMID:18614015; ISS; IEA
- Slc25a12: located in, IDA PMID:14701727; IMP (part of heart) PMID:17213189; HDA PMID:18614015; ISS; 2 more
- Cox7a2l: is active in, ISO | located in, HDA (part of liver) PMID:14651853; HDA (part of brain) PMID:14651853; HDA (part of metanephros) PMID:14651853; HDA PMID:18614015; 1 more
